# pilus shaft

Organism: Homo sapiens
Source: Harmonizome dataset COMPARTMENTS Text-mining Protein Localization Evidence Scores
Set type: cellular component
Association: protein-cellular component associations from automated text-mining of biomedical literature
Measurement: association by text-mining

The long, slender, mid section of a pilus. (Gene Ontology, GO_0009418)

Genes (14):
- AFG2A (AAA ATPase AFG2A)
- RPAP3 (RNA polymerase II associated protein 3)
- SECISBP2 (SECIS binding protein 2)
- BTNL2 (butyrophilin like 2)
- MAP3K20 (mitogen-activated protein kinase kinase kinase 20)
- CILK1 (ciliogenesis associated kinase 1)
- SERPINA2 (serpin family A member 2 (gene/pseudogene))
- LGALS3BP (galectin 3 binding protein)
- PLS1 (plastin 1)
- MUC5B (mucin 5B, oligomeric mucus/gel-forming)
- CLEC3A (C-type lectin domain family 3 member A)
- CLEC2B (C-type lectin domain family 2 member B)
- CLEC10A (C-type lectin domain containing 10A)
- SERPINH1 (serpin family H member 1)
